N-methylnicotinate transmembrane transporter activity
Arabidopsis thaliana, Gene Ontology annotations

Enables the transfer of N-methylnicotinate from one side of a membrane to the other.

Identifier: GO:0090417
Parent terms: is a quaternary ammonium group transmembrane transporter activity
Aspect: molecular function
Evidence codes: IDA direct assay

Genes annotated directly (1):
- NiaP (Major facilitator superfamily protein): enables, IDA PMID:21953179
